Compound: dabrafenib
Species: Homo sapiens
Database: DrugCentral

Targets (9):
- ARAF (A-Raf proto-oncogene, serine/threonine kinase): pIC50 7.59; kinase
- TGFBR1 (transforming growth factor beta receptor 1): pIC50 5.43; kinase
- RIPK2 (receptor interacting serine/threonine kinase 2): pIC50 7.11; kinase
- KRAS (KRas proto-oncogene, GTPase): pIC50 5.23; enzyme
- RAF1 (Raf-1 proto-oncogene, serine/threonine kinase): pIC50 6.82; kinase
- RIPK3 (receptor interacting serine/threonine kinase 3): pIC50 8.7; kinase
- DSTYK (dual serine/threonine and tyrosine protein kinase): pIC50 4.53; kinase
- RIPK1 (receptor interacting serine/threonine kinase 1): pIC50 4.27; kinase
- BRAF (B-Raf proto-oncogene, serine/threonine kinase): inhibitor; mechanism of action; pIC50 9.155; kinase
